Organism: Xenopus tropicalis
Source: Xenbase phenotype annotations

Genes whose perturbation gives this phenotype (2):
- smad1 (SMAD family member 1): morpholino injection PMID:17112317
- bmp4 (bone morphogenetic protein 4): morpholino injection PMID:17112317

Phenotype: decreased size of the embryo
An abnormal reduction in the size of the embryo.
Identifier: XPO:0128054
Synonyms: abnormally small embryo
